Organism: Mus musculus
Source: miEAA, miRWalk GO mature

microRNAs (1):
mmu-miR-1a-3p

microRNA set: GO0031432 titin binding
